# hsa-miR-4467

Organism: Homo sapiens
Source: Enrichr library TargetScan microRNA 2017
Set type: predicted targets of a microRNA
Resource: http://www.targetscan.org/

Genes (803):
ABCA3, ABCC1, ABCD1, ABHD5, ACOX3, ACOXL, ACSM5, ADAMTS10, ADAP1, ADARB1, ADARB2, ADAT3, ADCY9, ADGRG1, ADGRG5, ADGRL1, ADM2, ADRA1B, ADSS1, AFG2A, AGAP3, AHNAK, AHRR, AIG1, ALKBH5,
ALPI, ANAPC2, ANKRD23, ANKRD39, ANKRD52, ANO7, ANTXR1, ANXA6, AP2A2, AP3M2, AP5Z1, APOA1, APOL1, AQP2, ARC, ARFGAP1, ARHGAP44, ARL2BP, ARRB1, ARSJ, ASB6, ASCL2, ASPNAT, ATG7, ATN1,
ATOH8, ATP4A, ATP5F1D, ATP6V0C, ATP6V0E2, ATP6V1B1, ATRAID, ATXN1, ATXN1L, ATXN7L2, ATXN7L3, AURKAIP1, B3GALNT2, B3GNT9, B4GALT7, BAHCC1, BANP, BASP1, BBS5, BCL11B, BCL2, BCL2L1, BEND4, BICRA, BRD1,
BRD4, BRSK2, BSG, BTBD3, BTBD7, BTG2, C10orf55, C10orf95, C11orf96, C2CD4C, C8orf82, CABLES1, CABP7, CACNA1C, CACNA1I, CACNG8, CACTIN, CALN1, CAMK2N2, CAMSAP3, CAP1, CAPN15, CARD11, CARM1, CASKIN1,
CASZ1, CBARP, CBX5, CCDC137, CCDC183, CCDC85C, CCDC97, CCK, CCNJL, CCNP, CCR7, CD164L2, CD226, CD36, CD7, CD84, CDA, CDC42BPB, CDCA4, CDHR5, CDPF1, CELF4, CELF5, CENPH, CENPO,
CERS1, CES3, CFAP20, CGGBP1, CHCHD4, CHD5, CHFR, CHKA, CHRNB4, CHRNE, CHST15, CHST3, CISH, CITED2, CITED4, CLASP1, CLCN7, CLPTM1, CLPTM1L, CLSTN1, CNP, CNPPD1, COL6A2, CORO1B, CORO7-PAM16,
COX6B2, COXFA4L2, CPLX1, CRAMP1, CRTC1, CSF1R, CSK, CSMD2, CTC1, CTDP1, CTDSP1, CTDSP2, CTIF, CTNNBIP1, CTSA, CTTN, CTXN2, CUL1, CXCL12, CYB561D1, CYBRD1, CYP27A1, CYP2S1, DAPK2, DCUN1D2,
DEF8, DELE1, DGAT2, DGCR8, DGKD, DHX33, DHX37, DIDO1, DIPK1B, DIRAS1, DISP3, DLGAP1, DLGAP2, DLGAP4, DLX2, DNAAF8, DNAJB12, DNAJC11, DNAJC16, DNM2, DOK3, DOT1L, DPP9, DPYSL4, DPYSL5,
DTNA, DUSP8, ECE1, ECM2, EDF1, EFHD2, EGFL7, EGFR, EGR4, EHBP1L1, EHD1, EHMT1, EIF3B, EIF4E1B, EIF4G1, EIF4H, ELFN2, ELOC, ELP4, ELSPBP1, EMC10, EMILIN1, EMX1, EN1, ENG,
ENTPD1, ENTPD8, ESPN, ETNK2, EXTL3, F8A1, FAM107A, FAM107B, FAM111A, FAM163A, FAM219A, FAM222B, FAM43B, FASN, FATE1, FAXDC2, FBRSL1, FBXL16, FBXL18, FBXL9P, FBXO21, FBXO31, FBXO44, FCN1, FFAR4,
FHIP2B, FIGNL2, FLYWCH1, FNBP1, FOSB, FOXE3, FOXG1, FOXK2, FOXL2, FOXP4, FRAT1, FRS2, FSD1, FXYD1, G6PD, GALNT16, GALNT9, GASK1A, GATA6, GATD1, GDA, GDF6, GFOD2, GINS1, GLIS1,
GLIS3, GLT1D1, GNAL, GNG7, GNL1, GOLGA6L1, GOLGA6L6, GOSR1, GPAT4, GPCPD1, GPI, GPR173, GPR37L1, GPR4, GPR65, GPRIN1, GRB7, GREM2, GRID1, GRIK3, GRK1, GRK2, GTSE1, H2AC25, H2AJ,
H2AX, H2BW1, HBZ, HCN2, HCN4, HDAC4, HEMK1, HES5, HIPK2, HMGA1, HMX2, HNRNPDL, HOXA10, HOXB13, HOXB5, HOXB8, HOXC13, HOXD3, HRAS, HSF1, HSPB1, HTT, HUS1, HUWE1, IBA57,
ICA1L, IER2, IKZF1, IL17D, IL6R, ING5, INS, INTS11, IRGQ, IRX4, ISY1-RAB43, ITPA, JAKMIP3, JPH4, JUNB, KANK2, KATNAL1, KBTBD2, KCMF1, KCNK5, KCNN1, KCNN3, KCTD2, KLF13, KLHL29,
KLRG1, KPNB1, KREMEN2, KRT3, KRT6B, KRT86, L1CAM, LARP4B, LASP1, LBX1, LBX2, LCN10, LCN2, LCNL1, LDOC1, LEMD2, LENG8, LINC01465, LINC01600, LINC02908, LINC03040, LINGO1, LMNB2, LMTK3, LNPEP,
LPCAT1, LRATD1, LRCH1, LRFN4, LRP5L, LRPAP1, LRRC27, LRRC32, LRRC45, LRRC4B, LSS, LTBP2, LTBR, LY6K, LY9, MAEA, MAFB, MAFF, MAFG, MAFK, MAN1C1, MAP1LC3B, MAP2K7, MAPK8IP3, MAPKBP1,
MARK2, MARVELD1, MBTPS1, MCM4, MCM5, MDM2, MEF2A, MEIS3, MELTF, MFSD12, MGAT3, MICAL3, MID1IP1, MIDN, MIIP, MIOX, MKNK2, MLLT1, MMP17, MMP25, MNX1, MON1B, MPRIP, MRPL43, MRTFA,
MS4A15, MSI1, MSL2, MTA1, MTSS2, MTUS2, MVB12B, MYLK2, MYO1D, MYO1E, MYO1G, MYOM3, MYORG, NAA60, NACC2, NANOS1, NATD1, NCAM1, NCMAP, NCOR2, NCS1, NDOR1, NDUFA11, NDUFS7, NELFA,
NEUROD2, NFATC1, NFIA, NFKBIL1, NFYA, NKX2-2, NPAS3, NPAS4, NPEPPS, NR1I2, NRARP, NSD2, NSL1, NTM, NTN1, NTNG2, NTRK2, NUMBL, NUP210, NUTM2F, NUTM2G, NXPH3, OLFML2A, OPTC, OR2C3,
ORAI2, OTOF, OTP, OTUD5, PACSIN2, PADI6, PAM16, PAQR4, PARS2, PAX2, PAX7, PCBD1, PCGF5, PDLIM2, PDPK1, PDXK, PECAM1, PEX11G, PEX14, PGF, PGLS, PHC3, PHF19, PHLDB1, PI4KA,
PIEZO1, PIGR, PIM3, PIP5K1C, PITPNM2, PKD1, PLA2G2D, PLA2G2F, PLAC4, PLD6, PLEKHG4B, PLEKHJ1, PLVAP, PLXDC1, PLXNA1, PLXND1, PMEPA1, PNKD, PNRC1, PODXL2, POFUT2, POLDIP3, POM121, POM121C, POMT2,
POTEM, POU3F1, PPIL6, PPP1R13B, PPP1R14A, PPP2R2D, PPP2R3B, PPP2R5C, PRCD, PRDM12, PRKAR2A, PRKCG, PRMT2IP, PROSER2, PRR15L, PRR18, PRR29, PRR34, PRRC2B, PRSS23, PRTG, PSD3, PTBP1, PTCH2, PTPA,
PTPN7, PTPRS, PTPRZ1, PVR, RAB11B, RAB11FIP3, RAB26, RAB43, RAB6B, RABL6, RAD51B, RAI1, RARA, RASA4, RBM12, RBM33, RBM38, RCC2, RDH13, RDM1, RER1, RET, REXO1, REXO1L1P, REXO4,
RFNG, RFPL3, RFT1, RFX1, RGS19, RGS6, RHPN1, RNF126, RNF166, RNF213, RNF222, RNF40, RPAP2, RPRML, RRP1B, RTL8B, RTN4R, RUNX1, RXRA, RXRB, S1PR3, SACK1H, SAR1B, SBK1, SCARF2,
SCML2, SCN2B, SCRT1, SCRT2, SDC1, SDC3, SDF4, SDK2, SEC14L1, SECTM1, SEMA4C, SEPTIN6, SERPINB5, SESTD1, SETD7, SETX, SF1, SGK1, SH2B2, SH3BGRL3, SH3BP4, SH3PXD2B, SH3RF3, SH3TC2, SHISA9,
SIM2, SIN3B, SIPA1L3, SIX2, SKI, SLC12A5, SLC1A4, SLC23A1, SLC24A4, SLC26A1, SLC29A4, SLC2A4RG, SLC35H1, SLC39A8, SLC43A2, SLC44A2, SLC45A3, SLC66A2, SLC6A1, SLC6A12, SLC6A9, SLC8A2, SLC9A3, SMARCD2, SNAI3,
SND1, SOX11, SOX12, SOX18, SOX3, SP4, SP8, SPATA18, SPATA33, SPATC1L, SPIN1, SPRN, SPSB4, SPTB, SPTBN1, SPTBN4, SREBF1, SRF, SRGAP3, SRL, SRPRA, SSTR1, SSTR5, STAMBP, STARD8,
STK11, STK36, STRN4, STUB1, STX11, STX1A, STXBP1, SYK, SYNGR1, SZRD1, TAL2, TANK, TBC1D13, TBC1D17, TBC1D2B, TCHP, TCP10L, TEAD1, TECPR2, TENM1, TENM4, TEX2, TFAP2A, TFAP2B, TFDP2,
THEM4, THEM6, THOP1, TIMP3, TIPE1, TLX3, TMC4, TMEM140, TMEM184B, TMEM217, TMEM222, TMEM98, TMPRSS13, TMSB4X, TMSB4XP8, TMTC3, TMUB1, TNFRSF1A, TNFRSF9, TNRC6A, TNS1, TNS4, TOLLIP, TOR4A, TP53I11,
TPST1, TRA2B, TRABD, TRAF1, TRARG1, TRIM25, TRIM59, TRMT5, TRPM7, TRRAP, TSPAN10, TSPEAR, TSPYL1, TTBK1, TTC38, TTYH3, TVP23C, TXNRD2, UBALD1, UBALD2, UBE2O, UBE4B, UNK, URB2, USF2,
USP22, UTP25, VCF1, VCX, VCX2, VCX3A, VCX3B, VEGFA, VMO1, VPREB1, VPS37B, VPS37D, VWA3B, WDTC1, WFDC1, WIZ, WNT6, WSCD1, WWC2, WWP2, XIRP1, YPEL3, ZBTB39, ZBTB40, ZBTB7B,
ZC3H18, ZC3H4, ZC3H7B, ZER1, ZFHX2, ZFP36L2, ZFP41, ZFTRAF1, ZIC1, ZMIZ1, ZMIZ2, ZMYM3, ZMYND11, ZNF208, ZNF264, ZNF324, ZNF362, ZNF395, ZNF438, ZNF500, ZNF512B, ZNF575, ZNF579, ZNF618, ZNF629,
ZNF777, ZNF827, ZYG11A
